# Human gammaherpesvirus 4 putative helicase (gene: BBLF4)

Organism: Homo sapiens
Source: Enrichr library Virus-Host PPI P-HIPSTer 2020
Set type: human proteins that interact, or are predicted to interact, with a virus or viral protein
Resource: http://phipster.org/

Genes (36):
- ATM (ATM serine/threonine kinase)
- YWHAZ (tyrosine 3-monooxygenase/tryptophan 5-monooxygenase activation protein zeta)
- ABCG8 (ATP binding cassette subfamily G member 8)
- TAP1 (transporter 1, ATP binding cassette subfamily B member)
- ABCC12 (ATP binding cassette subfamily C member 12)
- ABCG4 (ATP binding cassette subfamily G member 4)
- ABCB11 (ATP binding cassette subfamily B member 11)
- STAT3 (signal transducer and activator of transcription 3)
- SRC (SRC proto-oncogene, non-receptor tyrosine kinase)
- TAP2 (transporter 2, ATP binding cassette subfamily B member)
- ABCC1 (ATP binding cassette subfamily C member 1 (ABCC1 blood group))
- CFTR (CF transmembrane conductance regulator)
- TK1 (thymidine kinase 1)
- ABCC8 (ATP binding cassette subfamily C member 8)
- YWHAE (tyrosine 3-monooxygenase/tryptophan 5-monooxygenase activation protein epsilon)
- STAT1 (signal transducer and activator of transcription 1)
- VCP (valosin containing protein)
- ABCC4 (ATP binding cassette subfamily C member 4 (PEL blood group))
- ABCB8 (ATP binding cassette subfamily B member 8)
- ABCC10 (ATP binding cassette subfamily C member 10)
- ABCC6 (ATP binding cassette subfamily C member 6)
- YWHAG (tyrosine 3-monooxygenase/tryptophan 5-monooxygenase activation protein gamma)
- ABCB4 (ATP binding cassette subfamily B member 4)
- ABCB10 (ATP binding cassette subfamily B member 10)
- BRCA1 (BRCA1 DNA repair associated)
- ESR1 (estrogen receptor 1)
- UBC (ubiquitin C)
- ABCD2 (ATP binding cassette subfamily D member 2)
- GRB2 (growth factor receptor bound protein 2)
- ABCB1 (ATP binding cassette subfamily B member 1)
- ABCC9 (ATP binding cassette subfamily C member 9)
- ABCC3 (ATP binding cassette subfamily C member 3)
- YWHAH (tyrosine 3-monooxygenase/tryptophan 5-monooxygenase activation protein eta)
- YWHAQ (tyrosine 3-monooxygenase/tryptophan 5-monooxygenase activation protein theta)
- YWHAB (tyrosine 3-monooxygenase/tryptophan 5-monooxygenase activation protein beta)
- ABCC11 (ATP binding cassette subfamily C member 11)
